Organism: Macaca mulatta
Source: Gene Ontology annotations
Aspect: biological process
Evidence codes: IBA biological aspect of ancestor; IEA electronic annotation

Genes annotated directly (4):
- CCDC39 (coiled-coil domain 39 molecular ruler complex subunit): involved in, IBA; IEA
- DNAAF11 (dynein axonemal assembly factor 11): involved in, IEA
- ODAD4 (outer dynein arm docking complex subunit 4): involved in, IEA
- RFX3 (regulatory factor X3): involved in, IEA

GO term: epithelial cilium movement involved in determination of left/right asymmetry
The movement of cilia of epithelial cells of the Left Right Organizer (LRO), also referred to as the node in mouse or the Kupffer's vesicle in zebrafish, resulting in the leftward fluid flow across the LRO and generation or transport of a signal which determines asymmetry in an organism's body plan with respect to the left and right halves.
Identifier: GO:0060287
Synonyms: cilium movement involved in determinationof L/R asymmetry
Parent terms: is a epithelial cilium movement involved in extracellular fluid movement; part of determination of left/right symmetry
